Organism: Caenorhabditis elegans
Source: WormEnrichr library GO Biological Process GeneRIF Predicted zscore
Set type: genes predicted for the term from their co-expression with genes already linked to it

Genes (200):
frm-8, sek-1, zfh-2, smp-1, C33A11.2, klu-2, daf-16, cdc-42, Y48E1C.4, DH11.5, unc-11, exc-5, dyn-1, pde-6, nhr-14, zer-1, arx-2, R144.13, unc-108, pdfr-1, adm-2, ncs-2, tpa-1, miz-1, tax-6,
trap-1, R04E5.8, rgs-4, mef-2, lst-2, ZC190.4, nrx-1, somi-1, sem-4, M02E1.1, acr-5, jip-1, nep-11, T12A7.2, F57A8.1, gsp-1, K05F1.6, nhr-138, T28B11.1, plc-1, dmd-6, bam-2, nfki-1, hif-1, F26F12.3,
pyp-1, ftt-2, plp-1, let-756, mrpl-10, clip-1, pde-3, zfp-1, aat-5, mak-1, F37A4.1, daf-19, F33G12.6, tmem-184, cab-1, soc-2, unc-50, rbf-1, Y54G11A.9, F28E10.1, upp-1, nhr-19, algn-9, sgt-1, kin-2,
trp-2, fbxl-1, hda-4, ehs-1, daf-4, qui-1, akap-1, unc-14, unc-16, arc-1, arl-8, let-60, ilcr-1, nhr-35, nhr-1, mvk-1, ncx-4, K10C3.4, jph-1, rga-6, pkc-1, F38B7.3, Y82E9BR.14, coq-2, pqn-53,
F35A5.8, ztf-17, xbx-5, ckk-1, C17H11.6, rgs-6, lgc-39, T28D6.5, spv-1, crh-2, mnk-1, cni-1, rab-11.1, atf-7, daf-5, sipa-1, cpna-5, glc-3, W06H8.6, mpk-1, F30F8.9, nrsn-1, tomm-40, vps-32.1, pde-4,
Y54G2A.26, ckr-2, unc-103, T13H5.1, pde-1, lin-59, Y48C3A.5, nhr-46, R06C1.6, kin-1, nhr-20, pho-5, dop-5, klu-1, tbc-8, nhr-21, idh-1, ZC443.3, ZK355.2, sup-37, unc-49, rgs-1, C34B4.2, K02A6.3, egl-44,
spk-1, ipla-6, F32B5.6, dmd-7, nhr-45, nhr-88, lpin-1, gpcp-1, sao-1, camt-1, paqr-1, H10E21.5, F21D12.3, bath-44, mgl-2, let-607, dkf-2, F45F2.9, F32B5.7, npr-14, gmeb-1, arx-6, abts-3, egl-8, nhr-4,
M01H9.3, ida-1, T28D6.4, phb-2, ppm-2, jamp-1, unc-2, CC8.2, cap-1, vha-13, praf-3, saeg-1, tex-2, unc-94, mfsd-6, asd-2, pitp-1, glb-16, ric-7, sel-11, rimb-1, mmcm-1, F28C1.3, C03A3.2, nhr-6

Gene set: mitochondrial gene expression (GO:0140053)
